GO term: cyclic-GMP-AMP hydrolase activity
Species: Rattus norvegicus
Database: Gene Ontology annotations
Description: Catalysis of the reaction: cyclic GMP-AMP + 2 H2O = AMP + GMP.
Identifier: GO:0106177
Parent terms: is a hydrolase activity, acting on acid anhydrides, in phosphorus-containing anhydrides
Aspect: molecular function
Evidence codes: IBA biological aspect of ancestor; IEA electronic annotation; ISO sequence orthology; ISS sequence or structural similarity

Genes annotated directly (2):
- Enpp1 (ectonucleotide pyrophosphatase/phosphodiesterase 1): enables, ISS; IBA; IEA; ISO
- Enpp3 (ectonucleotide pyrophosphatase/phosphodiesterase 3): enables, ISS; IEA; ISO
